Organism: Mus musculus
Source: MSigDB 2026.2.Mm, Mammalian Phenotype Ontology

Members (32):
- Rest (RE1-silencing transcription factor)
- Ctdnep1 (CTD nuclear envelope phosphatase 1)
- Bmp4 (bone morphogenetic protein 4)
- Kit (Kit proto-oncogene receptor tyrosine kinase)
- Prdm1 (PR domain containing 1, with ZNF domain)
- Slx4 (SLX4 structure-specific endonuclease subunit)
- Ror2 (receptor tyrosine kinase-like orphan receptor 2)
- Zfx (zinc finger protein X-linked)
- Mad2l2 (MAD2 mitotic arrest deficient-like 2)
- Wnt5a (WNT family member 5A)
- Smad1 (SMAD family member 1)
- Fancl (Fanconi anemia, complementation group L)
- Smad5 (SMAD family member 5)
- Cxcr4 (C-X-C motif chemokine receptor 4)
- Larp7 (La ribonucleoprotein 7, transcriptional regulator)
- Fancb (Fanconi anemia, complementation group B)
- Lin28a (lin-28 homolog A)
- Cbfa2t2 (CBFA2/RUNX1 translocation partner 2)
- Ddx4 (DEAD box helicase 4)
- Zfp296 (zinc finger protein 296)
- Mcm9 (minichromosome maintenance 9 homologous recombination repair factor)
- Kif18a (kinesin family member 18A)
- Faap100 (Fanconi anemia core complex associated protein 100)
- Nanos3 (nanos C2HC-type zinc finger 3)
- Ldb1 (LIM domain binding 1)
- Tial1 (Tia1 cytotoxic granule-associated RNA binding protein-like 1)
- Prdm14 (PR domain containing 14)
- Bcl2l1 (BCL2-like 1)
- Kitl (kit ligand)
- Bmp8b (bone morphogenetic protein 8b)
- Pin1 (peptidyl-prolyl cis/trans isomerase, NIMA-interacting 1)
- Brip1 (BRCA1 interacting protein C-terminal helicase 1)

Gene list: MP_ABNORMAL_PRIMORDIAL_GERM_CELL_MORPHOLOGY
any structural anomaly of a mesodermally-derived, most primitive undifferentiated sex cell, that originates in the allantois and migrates through the hindgut and into the gonadal ridge
Exact source: MP:0008391
